ELLIPTECINE
Homo sapiens, DGIdb

Targets (32):
- APEX1 (apurinic/apyrimidinic endodeoxyribonuclease 1): DTC
- APOBEC3F (apolipoprotein B mRNA editing enzyme catalytic subunit 3F): DTC
- APOBEC3G (apolipoprotein B mRNA editing enzyme catalytic subunit 3G): DTC
- ATAD5 (ATPase family AAA domain containing 5): DTC
- BAZ2B (bromodomain adjacent to zinc finger domain 2B): DTC
- CACNA1H (calcium voltage-gated channel subunit alpha1 H): DTC
- CBX1 (chromobox 1): DTC
- CYP1A2 (cytochrome P450 family 1 subfamily A member 2): DTC
- CYP2C19 (cytochrome P450 family 2 subfamily C member 19): DTC
- CYP2D6 (cytochrome P450 family 2 subfamily D member 6 (gene/pseudogene)): DTC
- CYP3A4 (cytochrome P450 family 3 subfamily A member 4): DTC
- DRD1 (dopamine receptor D1): DTC
- EHMT2 (euchromatic histone lysine methyltransferase 2): DTC
- FEN1 (flap structure-specific endonuclease 1): DTC
- GAA (alpha glucosidase): DTC
- GMNN (geminin DNA replication inhibitor): DTC
- HBB (hemoglobin subunit beta): DTC
- HIF1A (hypoxia inducible factor 1 subunit alpha): DTC
- IDH1 (isocitrate dehydrogenase (NADP(+)) 1): DTC
- KCNH2 (potassium voltage-gated channel subfamily H member 2): DTC
- KDM4E (lysine demethylase 4E): DTC
- MAPT (microtubule associated protein tau): DTC
- NFE2L2 (NFE2 like bZIP transcription factor 2): DTC
- POLB (DNA polymerase beta): DTC
- POLI (DNA polymerase iota): DTC
- PTBP1 (polypyrimidine tract binding protein 1): DTC
- RECQL (RecQ like helicase): DTC
- STAT6 (signal transducer and activator of transcription 6): DTC
- TDP1 (tyrosyl-DNA phosphodiesterase 1): DTC
- THPO (thrombopoietin): DTC
- TOP2A (DNA topoisomerase II alpha): DTC
- TP53 (tumor protein p53): DTC
